Organism: Homo sapiens
Source: Enrichr library Epigenomics Roadmap HM ChIP-seq
Set type: genes marked by a histone modification in a cell type, from ChIP-seq
Resource: http://www.roadmapepigenomics.org/

Genes (72):
GVINP1, MIRLET7A1, CYSLTR2, SNORA64, PIGF, SLFN12, MIR374B, PRKD3, MIR222, CEACAM21, MIR874, IMPACT, CRIPT, SEPSECS, SLC4A1AP, SDHD, ZRANB1, R3HDM2, SLFN12L, DYRK1B, MIRLET7F1, RPL36AL, MIR374C, RPL36A, TMEM161B,
VMA22, MRPS11, PARVB, MIR30E, MIR421, TAS2R4, IMP4, HNRNPA1L2, MRPL15, MIR877, HNRNPA1, MCM9, IMPDH2, MIR29C, SUPT7L, SNORA62, MIR1231, ASMT, PHLPP2, MIR133A1, MRPL46, ANKRD42, MIR106B, RAD1, SAP30BP,
B2M, BRIX1, RPS12, NOLC1, CTRL, AGER, MIR221, MIR142, TADA3, SNORD32A, TIMM8B, OSBPL7, DNAJB7, HNRNPA1L3, PIK3IP1, MATN1, PIK3C2B, MIR761, MIR98, USPL1, MGAT2, CBX5

Gene list: H3K36me3 CD4+ CD25- CD45RO+ Memory Primary Cells
